Organism: Macaca mulatta
Source: Gene Ontology annotations
Aspect: biological process
Evidence codes: IEA electronic annotation

Genes annotated directly (1):
- CH25H (cholesterol 25-hydroxylase): involved in, IEA

Further genes annotated to more specific terms (6):
- APOE (apolipoprotein E)
- ERLIN1 (ER lipid raft associated 1)
- ERLIN2 (ER lipid raft associated 2)
- INSIG1 (insulin induced gene 1)
- MARCHF6 (membrane associated ring-CH-type finger 6)
- PLPBP (pyridoxal phosphate binding protein)

GO term: negative regulation of cholesterol metabolic process
Any process that decreases the rate, frequency, or extent of cholesterol metabolism, the chemical reactions and pathways involving cholesterol, cholest-5-en-3 beta-ol, the principal sterol of vertebrates and the precursor of many steroids, including bile acids and steroid hormones.
Identifier: GO:0090206
Parent terms: is a negative regulation of steroid metabolic process; is a negative regulation of small molecule metabolic process; is a regulation of cholesterol metabolic process
Regulates: negatively regulates cholesterol metabolic process
Child terms with annotated genes: negative regulation of cholesterol biosynthetic process (6)
